Lissencephaly
Homo sapiens, DisGeNET, all sources

UMLS: C0266463
Class: Congenital Abnormality

Score 0.3 or more (9):
PAFAH1B1, NDE1, MACF1, TUBA1A, TMTC3, CTNNA2, DCX, LAMB1, ARX

Score 0.1 to 0.3 (22):
DAG1, TUBB2B, ZIC1, YWHAE, CRADD, ACTG1, STS, CDK5, HIC1, NBN, PEX13, MPDZ, TUBB3, PHGDH, PSAT1, EXOSC3, PEX26, SLC25A19, FTO, BLTP1, TUBA3E, CTU2

Score below 0.1, mostly text-mined (40):
RELN, ACTB, CRK, TUBA1B, DISC1, CALM1, CALM2, CALM3, CAST, CASP2, KRIT1, CD6, KIF2A, MECP2, NPC1, PTAFR, STIL, STXBP1, TP53, TSC1, TSC2, TUBG1, VLDLR, ADGRG1, KIAA0319,
APC2, KATNB1, TUBGCP2, WDR47, SMG6, DBNL, RMDN1, CHCHD2, RMDN3, SYBU, CAMKMT, NDEL1, RMDN2, WDR62, RNU4ATAC
